RBAK (RB associated KRAB zinc finger)
Homo sapiens, ChEA3, GTEx co-expression library

Content: the 300 genes whose expression follows the factor's most closely across GTEx samples

Co-expressed genes (300):
ZNF12, USP45, KRABD5, SIKE1, FAM133B, PDS5A, API5, ZNF283, SPIN3, MFN1, MED23, CCNC, ZNF37A, GOSR1, ZNF823, SMARCAD1, PRPF39, ZNF224, ZNF292, ZNF655, TRPM7, ZNF45, HAUS3, KRR1, GABARAP,
ZNF550, GTPBP10, PRPF38B, CHD9, PRP4K, ZNF253, RPS6KB1, ZNF816, ANKRD17, KRIT1, ANKRD49, LIN7C, ZNF566, ZNF225, ZNF180, PURB, BDP1, WDR36, FSAF1, YTHDC2, PDIK1L, RPAP2, ZNF28, SKIC3, MFSD8,
MTX3, TCERG1, RAB3GAP2, ZBED4, ZNF112, MCM3AP-AS1, IBTK, RINT1, CCAR1, CASP8AP2, ZNF337, BIVM, BRCC3, ZSCAN12, PPIG, PALB2, TADA3, TDG, COG3, NUP54, REV1, DHX33, CDC23, BIRC6, LATS1,
RAD50, THOC2, PAXIP1, USP48, KLHL28, ZNF175, PANK3, ETAA1, ZBTB6, ANKRD13C, ZNF77, ZNF221, CCNT2, ZNF468, MTERF1, MYSM1, EXOSC2, ZCCHC9, TRMT13, MON2, WDR89, ZNF791, ZNF519, ABCB10, QSER1,
WDR75, FIGNL1, JMJD1C, ZFP30, CTDSPL2, CELF1, MPHOSPH10, ZNF235, PUM2, ZFAND1, BCLAF1, SNRNP48, PATJ, TMEM161B, ZNF480, ZNF260, INTS2, ZNF510, LCOR, TAF2, ZNF790, ZNF721, ZNF845, ZNF92, U2SURP,
ZNF567, KDM4C, ABHD18, ZBTB11, ZDHHC21, NOL11, APPL1, CDK13, ZNF286B, THUMPD2, ELOB, NEMF, AASDH, DNA2, ZCCHC8, ZMYM6, PSENEN, NAA25, UBE4A, NKAPD1, ZNF354B, ICE1, ZNF33A, DIS3, ZNF234,
ZNF600, CEP295, ZC3H11A, PKN2, NFX1, RBM26, EIF2A, ZNF714, ZNF605, WDR11, FNBP4, SMC5, DDX55, ZNF354C, DCAF17, TIAL1, SMG1, NOP58, ZNF625, ZNF770, ANKRA2, ATAD5, UFL1, N4BP2, GLMN,
ADAT2, MIX23, ANKRD12, TGDS, TRMT11, MTBP, RMP64, ZNF26, DEK, DENND4A, ZNF197, ZNF670-ZNF695, CEP57, NAA16, SETD6, ZNF207, ZNF304, SUZ12, LYSMD3, LNPEP, CASP3, SCYL2, PAXIP1-AS2, ATRX, ZNF268,
ZNF146, SLC25A46, AGPAT1, NAA38, TEFM, PWWP2A, ZNF562, NOL8, AMER1, MIR4453HG, ANAPC1, PUS7L, PHIP, TRIT1, ZNF782, DDX46, TSTD2, NANP, CNOT6, TAS2R14, ZNF654, CHAMP1, NSUN2, ZNF527, PDE6C,
ZNF430, SS18L1, ZNF551, SEC24A, ZNF681, POM121, ING3, TAF1, ALG10B, MAPK8, SHPRH, UPF3B, ZNF347, TADA1, LTN1, SYNCRIP, RBM25, TAS2R4, TMEM68, RTF2, ZNF317, AKAP9, GPALPP1, IKZF2, CARNMT1,
MAP3K7, ZCCHC4, RABAC1, ZNF461, ZNF3, ZBTB41, PRPF40A, ZNF223, PI4K2B, ZNF776, SOCS6, OAZ2, XRN1, NSD3, ZNF383, MKRN2OS, SLCO3A1, ZNF30, GLCE, UHRF2, RIC1, DHX15, SETD5, MREG, ZNF644,
DMXL1, ZNF530, BTBD7, RC3H2, SASS6, GTF3C3, PPAT, ZNF620, GNL3, ARL2, TIMCC, PDE12, RIF1, ZNF484, UBXN4, ZXDB, TOP2B, ZNF502, GTF3C4, KMT2A, SKP2, ALG11, FASTKD3, ZNF17, ZNF195
